Organism: Homo sapiens
Source: miEAA, GO Annotations indirect mature

microRNAs (34):
- hsa-miR-6793-5p
- hsa-miR-4691-5p
- hsa-miR-6748-5p
- hsa-miR-6832-3p
- hsa-miR-1236-3p
- hsa-miR-642a-5p
- hsa-miR-1470
- hsa-miR-6734-3p
- hsa-miR-670-3p
- hsa-miR-877-3p
- hsa-miR-124-3p
- hsa-miR-4287
- hsa-miR-211-5p
- hsa-miR-204-5p
- hsa-miR-644a
- hsa-miR-6881-3p
- hsa-miR-6780a-3p
- hsa-miR-8065
- hsa-miR-6759-5p
- hsa-miR-3911
- hsa-miR-659-5p
- hsa-miR-7111-3p
- hsa-miR-4667-3p
- hsa-miR-4685-3p
- hsa-miR-5193
- hsa-miR-660-3p
- hsa-miR-581
- hsa-miR-296-3p
- hsa-miR-2909
- hsa-miR-147a
- hsa-miR-6818-5p
- hsa-miR-1238-3p
- hsa-miR-6749-3p
- hsa-miR-6792-3p

microRNA set: alpha-ketoglutarate transport (GO:0015742)
